# fundus dystrophy

Organism: Xenopus tropicalis
Source: Alliance of Genome Resources disease annotations
Evidence codes: IEA electronic annotation

A group of disorders involving predominantly the posterior portion of the ocular fundus, due to degeneration in the sensory layer of the RETINA; RETINAL PIGMENT EPITHELIUM; BRUCH MEMBRANE; CHOROID; or a combination of these tissues.

Associated genes (43):
- abca4 (ATP binding cassette subfamily A member 4): implicated via orthology, IEA based on ABCA4 (Hsa)
- acvr1c (activin A receptor type 1C): marker via orthology, IEA based on Acvr1c (Rno)
- alpk1 (alpha kinase 1): implicated via orthology, IEA based on ALPK1 (Hsa)
- asns (asparagine synthetase (glutamine-hydrolyzing)): marker via orthology, IEA based on Asns (Rno)
- bard1 (BRCA1 associated RING domain 1): marker via orthology, IEA based on Bard1 (Rno)
- card9 (caspase recruitment domain family member 9): marker via orthology, IEA based on Card9 (Rno)
- cdkn1a (cyclin-dependent kinase inhibitor 1A): marker via orthology, IEA based on Cdkn1a (Rno)
- cfap410 (cilia and flagella associated protein 410): implicated via orthology, IEA based on CFAP410 (Hsa)
- crh (corticotropin releasing hormone): marker via orthology, IEA based on Crh (Rno)
- crh.2 (corticotropin releasing hormone gene 2): marker via orthology, IEA based on Crh (Rno)
- fcrla (high affinity immunoglobulin gamma Fc receptor I): marker via orthology, IEA based on Fcgr1a (Rno)
- fcrlb (Fc receptor like B): marker via orthology, IEA based on Fcgr1a (Rno)
- inhba (inhibin subunit beta A): marker via orthology, IEA based on Inhba (Rno)
- itm2b (integral membrane protein 2B): implicated via orthology, IEA based on ITM2B (Hsa)
- kcnh8 (potassium channel, voltage gated eag related subfamily H, member 8): marker via orthology, IEA based on Kcnh8 (Rno)
- lck (LCK proto-oncogene, Src family tyrosine kinase): marker via orthology, IEA based on Lck (Rno)
- LOC100488970 (Fc receptor-like protein 5): marker via orthology, IEA based on Fcgr1a (Rno)
- LOC100490516 (uncharacterized LOC100490516): marker via orthology, IEA based on Fcgr1a (Rno)
- LOC100490686 (Fc receptor-like protein 4): marker via orthology, IEA based on Fcgr1a (Rno)
- LOC100493237 (Fc receptor-like protein 3): marker via orthology, IEA based on Fcgr1a (Rno)
- LOC100494132 (Fc receptor-like protein 6): marker via orthology, IEA based on Fcgr1a (Rno)
- LOC100494460 (Fc receptor-like protein 2): marker via orthology, IEA based on Fcgr1a (Rno)
- LOC101732815 (Fc receptor-like protein 5): marker via orthology, IEA based on Fcgr1a (Rno)
- LOC105948225 (Fc receptor-like protein 5): marker via orthology, IEA based on Fcgr1a (Rno)
- LOC116406732 (high affinity immunoglobulin gamma Fc receptor I-like): marker via orthology, IEA based on Fcgr1a (Rno)
- LOC116406853 (Fc receptor-like protein 5): marker via orthology, IEA based on Fcgr1a (Rno)
- LOC116406858 (high affinity immunoglobulin gamma Fc receptor I-like): marker via orthology, IEA based on Fcgr1a (Rno)
- LOC116406860 (Fc receptor-like protein 3): marker via orthology, IEA based on Fcgr1a (Rno)
- phlda1 (pleckstrin homology-like domain, family A, member 1): marker via orthology, IEA based on Phlda1 (Rno)
- ppp2r3c (protein phosphatase 2 regulatory subunit B', gamma): implicated via orthology, IEA based on PPP2R3C (Hsa)
- prph2l (peripherin 2 like): implicated via orthology, IEA based on PRPH2 (Hsa)
- prps1 (phosphoribosyl pyrophosphate synthetase 1): implicated via orthology, IEA based on PRS4 (Sce)
- prps2 (phosphoribosyl pyrophosphate synthetase 2): implicated via orthology, IEA based on PRS4 (Sce)
- ptprc (protein tyrosine phosphatase, receptor type C): marker via orthology, IEA based on Ptprc (Rno)
- rbp4 (retinol binding protein 4): implicated via orthology, IEA based on RBP4 (Hsa)
- rcbtb1 (regulator of chromosome condensation (RCC1) and BTB (POZ) domain containing protein 1): implicated via orthology, IEA based on RCBTB1 (Hsa)
- sh3rf1 (SH3 domain containing ring finger 1): marker via orthology, IEA based on Sh3rf1 (Rno)
- stx3 (syntaxin 3): implicated via orthology, IEA based on STX3 (Hsa)
- tbx5 (T-box 5): marker via orthology, IEA based on Tbx5 (Rno)
- tub (TUB bipartite transcription factor): implicated via orthology, IEA based on TUB (Hsa)
- vdr (vitamin D receptor): marker via orthology, IEA based on Vdr (Rno)
- XB5960289 (provisional ortholog of Fc receptor like 4): marker via orthology, IEA based on Fcgr1a (Rno)
- XB5991177 (provisional ortholog of Fc receptor like 5): marker via orthology, IEA based on Fcgr1a (Rno)

Further genes annotated to more specific terms (172):
abhd12, adam9, adgrv1, agbl5, agtpbp1, ahr, aifm1, alms1, arhgef18, arl2bp, arl3, arsg, bbs2, bcan, best1, ca4.2, cacna1f, cacna2d4, cat, cat.2, cat.3, cc2d2a, ccdc66, cdh23, cdhr1,
cerkl, cfap20, cfap418, cib2, clcc1, cln3, clrn1, cnga1, cngb1, cnnm4, cntf, crb1, crb2, crx, cryba1, ctnna1, cwc27, dhdds, dhx38, edn1, epg5, espn, exosc2, fam161a, fdxr,
fgfr2, flvcr1, fscn2, fsd1l, gnat2, grin2b, gucy2d, hars1, hars2, hgf, hgsnat, hk1, hkdc1l, htra1, htra4, idh3a, idh3b, idh3g, ift140, ift172, ift27, ift43, impdh1, impg1, impg2,
iqcb1, kif3b, kiz, kl, klc4, klhl7, LOC100488960, LOC100493599, LOC108648138, LOC116406627, LOC116409447, lrat, mak, mapkapk3, med12, mertk, mfrp, mfsd8, myo7a, nek2, ngf, nphp4, nphp4.2, nr2e3, nrl,
ofd1, opn4, opn4b, pcare, pcdh15, pcyt1a, pde6a, pde6b, pde6c, pde6g, pdzd7, pigt, pitpnm3, pnpla6, pnpla7, poc1b, pomgnt1, prom1, prpf3, prpf31, prpf4, prpf6, prpf8, pten, rab28,
rax2, rbp3, rdh5, reep6, rgr, rho, rims2, rlbp1, rom1, rp1l1, rp2, rp9, rpe65, rpgr, rpgrip1, rpgrip1l, sag, saxo6, sema4a, serpinf1, slc4a7, slc6a6, slc7a14, snrnp200, sod1,
spata7, tbc1d32, tfam, timp3, tlcd3b, tmem216, tmem67, topors, trnt1, ttc8, ttll5, tulp1, unc119, ush1c, ush1g, vegfa, vegfb, vwa8, wdr19, whrn, znf408, znf513

Identifier: DOID:8501
Synonyms: retinal dystrophies; Retinal Dystrophy
Parent terms: is a eye disease; is a retinal degeneration
Child terms with annotated genes: cone-rod dystrophy (25); Bothnia retinal dystrophy (1); Boucher-Neuhauser syndrome (2); retinitis pigmentosa (157); fundus albipunctatus (5); dystrophies primarily involving the retinal pigment epithelium (6); hereditary retinal dystrophy (2); Retinal Dystrophy, Early Onset Severe (1)
